# endocardial cell differentiation

Organism: Danio rerio
Source: FishEnrichr library Phenotype GeneRIF
Set type: genes linked to the term through PubMed papers that mention both

Genes (13):
- smarcd3b (SWI/SNF related BAF chromatin remodeling complex subunit D3b)
- npnta (nephronectin a)
- bmp4 (bone morphogenetic protein 4)
- gata5 (GATA binding protein 5)
- cemip2 (cell migration inducing hyaluronidase 2)
- etsrp (ETS1-related protein)
- nr2f1a (nuclear receptor subfamily 2, group F, member 1a)
- notch1a (notch receptor 1a)
- tmsb4x (thymosin beta 4 X-linked)
- serpine1 (serpin peptidase inhibitor, clade E (nexin, plasminogen activator inhibitor type 1), member 1)
- 192346
- fbn3 (fibrillin 3)
- has2 (hyaluronan synthase 2)
